Organism: Homo sapiens
Source: ChEA3 tissue library, cervix
Content: genes co-expressed with the factor in samples of this tissue

Co-expressed genes (300):
AP000580.1, TIMM8AP1, RP11-452J6.2, HMGN1P8, RPS4XP9, CTC-425K20.1, RP11-290O12.1, ATP23, FRG1BP, RP3-486D24.1, CTD-2014B16.2, ARMC2, RP11-178C3.1, SAXO5, RAB33A, MTCO1P11, RHCE, ZNF77, ZNF565, TPRKBP2, RBM17, MTERF3, TGM5, MSANTD4, NOAZFP,
LYSMD2, HMGB3P4, SLC25A52, TOP3BP1, NXT1, USP51, AC006978.6, C1orf53, GRIK1, YWHAZP6, TAL2, CCDC112, RPL12P35, SLC9B2, DSC1, RP11-155G14.5, RP11-637O19.3, HNRNPA3P14, CUL1, VEZF1P1, RP11-115L11.1, RP11-402J6.3, LTV1, MPO, RPL23AP96,
RPL23AP25, RP11-77P16.1, RP3-342P20.2, HNRNPA1P13, RPL7P37, RP9P, CHCHD2P6, RPL31P49, ERICH5, VCF1, AL137860.1, RIOK1, RP11-364P2.2, RP1-281H8.3, RP11-802O23.4, RP11-182N22.7, UGT2B11, RP11-504P24.5, NME8, RP11-67P15.1, RP11-451M19.2, MTND1P5, ARL6IP1P2, RP11-566F5.1, FABP5P12,
RPS27P15, XXBAC-BPG637J10.3, RP11-640N20.8, ELAVL4, RP11-356M20.2, RPL12P43, PABIR1, MTCO1P4, RPL23AP95, RP11-70F11.2, RPL9P2, RP11-57K17.1, RPL5P33, FTLP1, RP11-344H11.5, PMS2P1, ABITRAM, RP11-541M12.3, CCL13, ENPP3, RP13-444K19.1, EIF4EP1, AC017078.1, C9orf40, ZDHHC19,
AC098824.6, BTF3P7, RPL23P4, RPL5P7, ZNF763, DAO, RP11-1070B7.1, KCNK17, EGR4, APOC4, MTNAP1, SSX1, RP4-796I17.5, ISCU, PGBD1, CCDC191, CTC-329H14.1, ZCCHC3, ANOS2P, SLC29A3, FLT3, DNAJC25, RP4-604A21.1, CAAP1, SLC4A1APP1,
RP11-927P21.5, NPM1P37, ANKRD66, SLC38A11, COX6B1P4, AVEN, HSPD1P6, INTS14, FAM89A, RP11-8H2.1, NSMCE3, AC004967.7, RPL23AP37, TGDS, COLGALT2, VAMP4, REC114, CD300LF, CXCL9, AKIRIN1, CCDC121, RP11-561B11.1, LSM2, NUDT2, IL15RA,
NLRP14, RBMX2, CH507-9B2.9, CNOT11, RP1-309K20.6, RP11-178C3.6, TMEM150B, CD200R1, LYAR, HMGB1P11, HOXD8, EID2, RP11-90P5.1, C20orf96, RP9, USPL1, CHIC2, SAT2, TSHR, MRPL32, EEF1A1P13, ZSCAN21, C6orf52, AC133965.1, SEC11C,
RPL12P33, MCUB, VRK2, UXS1, AC022210.2, UBA3, GGACT, SPATA6, HMGN3, RP11-2J18.1, ZSCAN32, CCDC74BP1, FAM114A2, FAM78B, WASF1, PRAMEF1, PLCB2, OXSM, LINC00933, ADPRS, XKR8, AC006014.7, UBE2E2, RP11-244H3.4, RPIA,
RP11-423E7.1, TCHH, TIMM10, HMG20A, FKBP1B, RP11-463O9.1, SPAST, F8, CLLU1-AS1, RNF38, NAP1L2, ZNF624, LRTM3, EBAG9, PLIN1, RPL21P134, AP000275.65, MAGOH, MYPOP, CCDC43, CTD-2381F24.1, USP9YP3, SH3BGR, TRMT10A, C18ORF21,
ACY3, THAP12P9, PPIL1, SNRPGP2, SAP30, SLC25A14, NPIPA3, CYLC2, TFG, RDH14, CETN3, IKZF5, INTS15, SLC35D2, RP11-366M4.11, TIGD7, DMRT1, LDHAP1, METTL4, TNRC18P3, CMC4, RPS7P14, UTP14C, DAXX, ELL3,
CWC27, BMI1, AC007238.1, RP11-259P15.4, RP11-320L11.2, RP11-501C14.9, TPT1P11, PDCD5, RP11-252I13.1, RPL5P23, ZNF212, SDAD1, AP1AR, ALKBH3, CTB-95D12.1, RWDD3, IGLV5-52, FCF1P2, GORAB, ATP6V1G2, POMGNT2, AZU1, SIRT4, FDX1, RPSAP8,
PPP2CB, DYNC1I2P1, RP11-112J1.1, HERPUD2, LDAH, PARL, NAP1L4P3, ATE1, TPT1P10, RAB4A, RPS7P1, AC079325.6, REXO2, RP11-79E3.1, RAB9A, RP11-401N16.2, TRUB1, AC093698.1, IL26, RP3-425P12.4, UBE2NL, TOMM40L, RP11-531F16.3, RP11-564A8.4, MRPL50

Transcription factor: ZBTB49 (zinc finger and BTB domain containing 49)
